LINC01607
Homo sapiens, Enrichr library lncHUB lncRNA Co-Expression

Set type: genes whose expression correlates most with the named gene across public RNA-seq samples
Resource: https://amp.pharm.mssm.edu/lnchub/

Genes (100):
ECI1, NDUFB1, SWI5, NDUFS8, TMEM9, DALRD3, TRPT1, WBP1, NDUFA8, SMIM11, DPM3, TMA7, NDUFA13, UQCR11, ATP6V0B, SMIM11B, EMC9, FKBP2, ZNHIT2, ABHD14A, PACRG, BLOC1S1, SURF1, DNAJC4, PET100,
NDUFB7, UQCC6, PTPMT1, SYNE4, UQCR10, ATRAID, LRTOMT, UQCC3, HINT2, COX8A, ISCA2, ATP5MJ, TRAPPC6A, TEX264, MRPL53, ANAPC15, OXLD1, TMEM42, TMEM223, MRPS33, SELENOH, ZNF837, CBY1, DTNB, CCDC24,
SLC25A39, CNPY2, COPRS, NUDT16L1, UBL5, DNAJC30, NDUFA2, FBXW4, MRPS26, METTL25B, TMEM61, POLR2J, MAGIX, FMC1, NDUFAF3, INO80B-WBP1, COX6A1, DNAL4, BOLA1, IFT43, NDUFA7, MRPS28, NDUFB8, MRPL55, SERF2,
NDUFA3, NUDT22, C1orf53, ZFTRAF1, SNRNP25, STYXL1, C10orf143, HDDC3, COA8, ANAPC11, NPRL2, NDUFB2, MRPL40, COX14, UQCRQ, SDHAF4, VPS28, ATP5MG, SMDT1, KLHDC9, KRTCAP2, KATNAL2, CHCHD1, CCDC142, TZMP1
